# GOBP_NEGATIVE_REGULATION_OF_VASCULAR_ENDOTHELIAL_CELL_PROLIFERATION

Organism: Mus musculus
Source: MSigDB 2026.2.Mm, GO biological process

negative regulation of vascular endothelial cell proliferation

Members (7):
Ccl2, Col4a3, Dlk1, Flt1, Mef2c, Pparg, Tsc2

Exact source: GO:1905563
